GO term: neuron projection terminus
Species: Mus musculus
Database: Gene Ontology annotations
Description: The specialized, terminal region of a neuron projection such as an axon or a dendrite.
Identifier: GO:0044306
Synonyms: neuron projection terminal; neuron terminal specialization
Parent terms: is a cellular anatomical structure; part of neuron projection
Child terms with annotated genes: axon terminus (219)
Aspect: cellular component
Evidence codes: IBA biological aspect of ancestor; IDA direct assay; IEA electronic annotation; ISO sequence orthology; ISS sequence or structural similarity

Genes annotated directly (22):
- Scrg1 (scrapie responsive gene 1): is active in, IBA | located in, IDA PMID:14622145
- Btbd8 (BTB domain containing 8): located in, IEA
- Gad1 (glutamate decarboxylase 1): located in, IDA (part of neuron) PMID:12074840
- Syp (synaptophysin): located in, IDA (part of neuron; part of dentate gyrus) PMID:12074840; IDA (part of eye photoreceptor cell; part of retina outer plexiform layer) PMID:12115694; ISO
- Pip4k2a (phosphatidylinositol-5-phosphate 4-kinase, type II, alpha): is active in, IDA PMID:16760431
- Uchl1 (ubiquitin carboxy-terminal hydrolase L1): located in, IDA PMID:24760869
- Maco1 (macoilin 1): located in, IDA PMID:15255972
- Dlg4 (discs large MAGUK scaffold protein 4): located in, IDA (part of eye photoreceptor cell; part of retina outer plexiform layer) PMID:12115694
- Bsn (bassoon): located in, IDA (part of eye photoreceptor cell; part of retina outer plexiform layer) PMID:12115694
- Syt1 (synaptotagmin I): located in, ISO; IEA
- Atcay (ATCAY kinesin light chain interacting caytaxin): located in, ISO; IEA
- Vti1a (vesicle transport through interaction with t-SNAREs 1A): located in, ISS (part of hippocampal mossy fiber); ISO
- Slc32a1 (solute carrier family 32 (GABA vesicular transporter), member 1): is active in, IBA | located in, IDA (part of retinal cone cell; part of retina outer plexiform layer) PMID:12115694; IDA (part of retina horizontal cell; part of retina outer plexiform layer) PMID:12115694; IEA; ISO PMID:12115694
- Mme (membrane metallo endopeptidase): located in, IDA (part of neuron; part of dentate gyrus) PMID:12074840
- Slc1a2 (solute carrier family 1 (glial high affinity glutamate transporter), member 2): located in, IDA PMID:12558972
- Elfn1 (leucine rich repeat and fibronectin type III, extracellular 1): is active in, IDA PMID:32879010
- Mob2 (MOB kinase activator 2): located in, IDA PMID:21237165
- Flrt1 (fibronectin leucine rich transmembrane protein 1): located in, IDA PMID:20421966
- Ptpn9 (protein tyrosine phosphatase, non-receptor type 9): located in, IDA PMID:27655914; IEA; ISO PMID:27655914
- Syt4 (synaptotagmin IV): located in, ISO; IEA
- Dtnbp1 (dystrobrevin binding protein 1): is active in, IDA PMID:16760431
- Dmd (dystrophin, muscular dystrophy): located in, IDA (part of eye photoreceptor cell; part of retina outer plexiform layer) PMID:12115694

Genes annotated directly: located in, ISO (7):
- Apc (APC, WNT signaling pathway regulator)
- Baiap2 (brain-specific angiogenesis inhibitor 1-associated protein 2)
- Fstl3 (follistatin-like 3)
- Ptbp1 (polypyrimidine tract binding protein 1)
- Ptger4 (prostaglandin E receptor 4 (subtype EP4))
- Scnn1b (sodium channel, nonvoltage-gated 1 beta)
- Vamp2 (vesicle-associated membrane protein 2)

Further genes annotated to more specific terms (215):
Penk, P2rx2, L1cam, Slc8a1, Itsn1, Sncb, Prkn, Cckar, Oprd1, Casr, Slc1a7, Bdnf, Chrm1, Kcnk2, P2rx4, Crhr2, Glra1, Ntsr1, Slc6a3, Unc13b, Th, Cplx3, Epha4, Gria4, Calm1,
Cdh1, Slc4a10, Bin1, Rab5a, Cplx2, Dgki, Clcn3, Ucn, Flrt3, Cyp19a1, Opn1sw, Tacr3, Ppp2ca, Drd1, Unc13a, Adcyap1, Hap1, Arpc2, P2rx3, Glul, Pcsk1, Cacna1b, Prrt2, Pnmt, Rapgef3,
Ptprn, Kcnma1, Erc2, Cngb1, Actb, Oprk1, Crhbp, Htr7, Ccl2, Git2, Gabrb3, Pdyn, Pacsin1, Prss12, Tbc1d24, Calb2, Htr1b, Hcn3, Chrm3, Ghrh, Hspa8, Septin4, Kcnab2, Fkbp1a, Atp6v0d1,
Cad, Slc4a8, Mical1, Slc18a3, Calb1, Unc13c, Marcks, Rimbp2, Scgn, Septin5, Snap91, Cnga1, Scn9a, Grk2, Oxt, Napb, Ntrk2, Sri, Kcna1, Pebp1, Dpysl2, Sncg, Slc18a2, Igsf3, Hnrnpk,
Grin2b, Gnrh1, Mylk2, Napa, Cplx4, Slc8a3, Slc8a2, Git1, Grin1, Tspoap1, Rapgef4, Syt7, Prkcg, Grin2a, Septin6, Tpbg, Tulp1, Drd4, Pclo, Blvrb, Tprg1l, Dixdc1, Septin7, Grk3, Tanc1,
Grik4, Nsf, Adra2a, Ilk, Ucn3, Calca, Rpl26, Atp1a3, Synj2, Slc17a8, Grip1, Ror1, Kcnc3, Nts, Drd2, Ncs1, Srsf10, Chrm2, Trpv1, Snca, Cyfip1, Adora1, Amph, Syt11, Slc1a1,
Kcna2, Calm2, Prnp, Pgr, Pfn2, Fmr1, Aak1, Anxa5, Kcnq5, Npff, Polg, Grik5, Grik2, Hcn1, Prph, Bloc1s6, Nmu, Cck, Ptprn2, Adra2c, Prkcb, Slc9a6, Dbh, Prkca, Kcnc2,
Itga2, Cacna1a, Grm4, Synj1, Elk1, Ush2a, Ap1s1, Aqp1, Chrm4, Kcnc4, Npy, Rgs10, Rab3a, Gria3, Slc18a1, Grm7, Gper1, Stx3, Hnrnpr, Got1, Kcnc1, Hcn4, Grik1, Cdh8, Cplx1,
Calm3, Lrrk2, P2rx7, Actg1, Grik3, Tnn, Ap3d1, Nos1, Kcnip3, Kcna3, Esr1, Gria2, Ophn1, Mpp4, Kcna6
